# Sec1-like protein

Organism: Homo sapiens
Source: Harmonizome dataset InterPro Predicted Protein Domain Annotations
Set type: protein domain
Association: protein-protein domain associations by sequence similarity to domain signatures
Measurement: association by computational motif search

Genes (8):
STXBP3, STXBP2, STXBP1, SCFD1, SCFD2, VPS33B, VPS45, VPS33A

Link: https://www.ebi.ac.uk/interpro/entry/IPR001619
